Organism: Homo sapiens
Source: GTRD 20.06 (part 7 of 8)
Method: at least one ChIP-seq meta-cluster of the factor in the promoter, -1000 to +100 bp from the transcription start site

Bound genes, continued:
ZC3H15, OTP, ELMOD2, ENSG00000236504, PTGES, GOLGA7B-DT, ABHD13, LINC02122, ENSG00000259372, PPP1R26, LOC100420879, CASTOR3P, ENSG00000214646, RFX5, MAP7D1, TRAV25, MT-TM, C1orf174, GPR19, AL513314.2, RNU4-71P, RBM8A, TRPV2, SSUH2, ENSG00000196085,
LAMB1, FGF22, PSG4, HLTF, AC023906.3, ENSG00000279879, APTX, SNORD60, ERO1B, ENSG00000253912, ENSG00000261424, THAP7-AS1, TM4SF19, ACADVL, DUS1L, MUC3A, ZSCAN16, RC3H1, KLF2, MS4A7, AF107885.2, CTNNA1, AC092435.1, ZNF503-AS1, ENSG00000255236,
LMBRD2, WASHC2FP, TRIM37, PEX19, RNF146, ENSG00000270435, PGAM5, RNU11, TMEM191B, SPIN3, FRY, ENSG00000275592, ENSG00000229766, ENSG00000264772, HSD17B4, ADPRH, PTPN18, NEURL1B, SRSF11, AC118755.2, QRICH1, RAC3, FKBP15, FLT4, LOC107986277,
PDGFRA, SNTA1, AP006621.4, RNA5SP241, ENSG00000176124, CCDC194, CXCL1, TCAM1P, STOML2, ABCB5, ENSG00000235848, ASPM, HDGFL2, RNA5SP149, CPNE4, MTHFD2, ENSG00000279264, ENSG00000275419, DNAJC10, RAB3GAP1, HBS1L, ENSG00000227946, FABP5P3, HADHA, ENSG00000250156,
AC009063.3, ZMYM5, AHCYL2, GRM7, TIA1, ENSG00000255568, ENSG00000279407, ENSG00000224579, IFI44L, ADAMTS17, EFCAB5, UBFD1, RAF1, ENSG00000228065, LINC00616, PDXP, ENSG00000267335, ENSG00000259664, LFNG, AC115102.1, ORC2, FMNL3, WDR27, AL031710.2, FAM78B,
TYRO3, LINC01686, PTENP1-AS, TIGAR, MYO7A, PDZD9, MCM9, FLT3, ERLN, ZNF213, ENSG00000257355, AC233280.1, LINC00484, ZFAND2A, TARS3, ENSG00000266955, TRNT1, PCMT1, PDF, PGM1, TRGV2, DCAF15, SOCS7, ENSG00000283515, AC005537.1,
LRWD1, GLYATL1-AS1, ACLY, NFE2L3, MRPL20-AS1, ADPRS, DUT, RPL24, ZNF560, LOC124902860, HR, HOXA9, TEX30, LY86, VPS13B, CHP1, RN7SL698P, LCE3A, PCSK1N, PRR13, ZFP91, RNF212-DT, EIF4BP3, ENSG00000236269, AL645941.1,
RNU2-17P, GTSE1-DT, DARS1, BORCS5, CCL3L3, ARMC6, AC074327.1, MIR1244-2, ZNF670-ZNF695, MIR6813, ARFGEF2, ENSG00000267334, CDKN3, NAT1, ZFP42, ENSG00000265179, RETREG3, AC008676.1, PUM2, AC009133.4, CCT3, ENSG00000279136, GAPLINC, S100B, H1-10,
SLC35A5, DLG1-AS1, RNU6-1276P, AC008115.1, AC015574.1, BUB3, ENSG00000271959, LOC100422399, MRPS27, RHBDF1, ENSG00000269755, VTI1B, SCD5, PDP2, UBE2L5, GFOD2, PELATON, RGS14, PGAP6, CCZ1P1, BAIAP2L1, ENSG00000228323, HSD17B1-AS1, LGMN, AC012615.4,
LINC00926, CAMK4, ZMYND10, TAF10, LYST, INTS8, CLPSL2, KPNA2, PABIR2, CBFB, C9orf47, IGLVV-66, FYN, LINC01446, NKX2-5, SH3PXD2A-AS1, CCDC9, PHC3, ZNF155, TJP2, CFAP97, UQCRH, RIC1, ENSG00000238132, AL133163.3,
ENSG00000227893, CAPN15, ZNF283, AC004241.4, ENSG00000199523, AACS, AC010632.1, GATD1-DT, NRBP1, KIF3A, ENSG00000253133, DDX54, Z97198.1, ZNF343, DNAJB9, XYLB, BCAP31, MIR4489, ENSG00000279140, MUC12-AS1, ENSG00000259285, ACVR1C, ATP11A-AS1, ENSG00000249069, ENSG00000259251,
LINC01132, AC012065.1, HSPA1B, STK17B, OPN3, LINC02615, CIC, NOAZFP, HHAT, MIR4783, B4GALT3, ADNP-AS1, AC010776.2, MIR4795, RNU6-1233P, NIPSNAP3A, ENSG00000245385, MZB1, AGAP1, PCK2, ZNF529, AC073050.1, LOC101929270, ERAP2, AC010487.1,
LINC01518, LINC02356, LBR, DCUN1D5, INTS9, TBX20, DOP1A, LOC101928965, DUSP2, CCDC8, FIBP, RNU6-563P, ENSG00000227857, ENSG00000246250, DOHH, ACP6, TECR, SOCS6, ANK1, SCARNA4, DISP1, AP4E1, SNORA57, SCARB2, SNRPD1,
ENSG00000229273, PIP4K2C, SLC35A2, HECW2, MYCNOS, PDGFD, LOC124900316, BRD7, CHPT1, CCNT1, CFAP251, AL161668.1, SAMD4B, ARHGAP27, HMCES, RAPGEF4, EME2, RPGR, PLEKHH2, LYSMD3, RUFY4, ZNF286B, PFDN1, NUDT2, C20orf203,
GNPDA1, KCNN1, NIPBL, AC008543.5, AC008406.3, ENSG00000271192, UFSP2, PRODHLP, AC006483.2, NOP16, PLP1, SLC7A11, RPS6KB1, TRIM47, LINC03143, AZGP1P1, DLX2-DT, ENSG00000279322, ENSG00000219993, FANCG, AC024267.6, QTRT1, DDX21, MRPL16, AC116348.3,
ENSG00000260874, DNAAF2, TNFSF12, ENSG00000171570, ENSG00000253198, TTC23L, FAM111B, KIF9, NUDT11, RPL17P36, PRKCI, ENSG00000250910, ZNF528-AS1, REPS2, RF02164, PILRA, OTULINL, MIR5695, NUDT16, SELENOT, ENSG00000231978, AC012531.1, CD47, PLEKHH1, ZNF587B,
WDR19, LOC729732, DEAF1, MYDGF, Z99943.1, ENSG00000223799, ZAR1L, IFI6, ANKRD28, HMGB1P35, NUP54, PLA2G4E-AS1, ENSG00000258611, SATB2, C22orf31, CYLD-AS1, SLC41A3, SPN, MYEF2, RILP, AL732314.6, RPL27A, CLMN, RORA-AS1, MIR4515,
TRMT61B, NAV2-AS4, ACBD4, KIF4A, SOCS5, SIRT4, AC239868.3, DNAJC5, SLC38A12, TEX48, AC011455.1, KRT23, SLC10A7, DIMT1P1, ZNF564, ZNHIT2, AKAP17A, LRIG1, TM4SF18, SNORD88A, UBL4A, PABPN1L, STAG3L1, SNORD110, NBPF1,
POU3F1, AL020994.1, ENSG00000276116, PDE6D, DCUN1D1, ENSG00000232947, ENSG00000254779, FOXO1B, LRRC4, BLTP3B-DT, POT1, CCBE1, CSHL1, ENSG00000259265, DUSP11, ENSG00000259023, KCNC2, C1S, SEMA3E, CLIP3, FCGR2A, KHDC1-AS1, ST7-OT4, TRAJ30, FGF14,
AC003986.3, ENSG00000279698, EXOC6, SAP30, PAWRP1, ENSG00000257065, CCL7, ENSG00000279068, MTF1, ENSG00000230400, IL15, AC008662.1, MLLT1, RASA1, MYL6, NUP210, ENSG00000233255, ZFAND3-DT, ZNF10, IGLV3-19, NAT10, SLC25A21, PCDHGB7, ENSG00000279498, TNFRSF11B,
LINC01572, RNU6-409P, MAP3K9-DT, PFAS, ENSG00000236056, BAG6, SEMA3D, ERICH3, AC079171.1, MINDY4, ADGRV1, IL17RD, ZNF431, LOC102723971, ENSG00000278077, AC108134.3, ASL, USP48, ANKS1A, TGFB2, ENSG00000255267, CYP26B1, RBM12, MAVS, PSAPL1,
HNRNPL, PNPLA1, ABCC4, RBM48, TXNDC12, NFIA-AS1, ENSG00000255234, ENSG00000266604, GOPC, ZNF606, AC012366.1, RCC1, TMEM167B, NCF2, CD44-DT, COL4A3, MRPL35, FAM124B, CTBP1, SHISA5, VASH1, NAAA, ASPDH, ENSG00000235159, ENSG00000271741,
ZNF771, PRMT6, ENSG00000280187, CBX6, CCDC107, DDX46, FBXL19, ENSG00000226445, TICAM1, ZCCHC10, PIK3CD-AS2, P4HA2-AS1, LEPR, BUD23, F2, MLF1, ETV2, WDR48, KLHL25P1, ENSG00000230955, GJC3, AC108142.1, ENSG00000230021, TUNAR, ELK1,
AC092431.1, NSFL1C, TRMT9B, CENPH, ENSG00000228536, ZNF101, ENSG00000274562, ENSG00000271365, AC104564.4, NOL3, AC105390.1, RABGGTB, PARP3, ENSG00000258677, GSDMB, ENSG00000233352, AC026202.2, TREM1, FAM221B, RGS1, THUMPD2, RN7SKP116, ATP8B3, DEFB125, BZW1,
MIR4477A, MMS19, KIF27, NCKAP5-AS2, GTF2IP11, CERKL, RPL9, AC008738.5, AC006581.1, LIN9, AC008403.3, ENSG00000206120, ANKRD27, RNASEH1, ZNF718, ENSG00000250349, AL355490.2, PPP1R3E, MTCO3P15, CCDC174, GLTP, NUDC, AC092807.3, TTC5, GSTM3,
F5, CNN1, PCGF3-AS1, RNU6-826P, RPL11, MIR583, MIR4999, ENSG00000120709, SEMA4C, POLA2, ENSG00000271335, MICAL2, TNRC6A, CFAP58-DT, JTB-DT, FNIP2, AP001160.3, LATS2, BRD10, TRAJ29, ZNF280B, CCDC88C-DT, PUM3, ETS1-AS1, AC084262.1,
CFAP20DC, HLA-DMA, ENSG00000226783, ARHGAP29, MST1, EXT2, PSD, SMIM14-DT, NCBP2AS2, AC023302.1, PTK2, HTR1A, METTL26, TBC1D30, SYNE2, DHFR2, NAP1L4, FAM133A, MDM2, RAVER1, SAC3D1, ENSG00000272556, ENSG00000276302, ENSG00000260657, ZNF789,
U2AF2, RPLP2P4, LAMTOR5-AS1, OPTN, ZNF793, PRRC2C, RRN3, LINC01569, PFN1, VSIG10, PREPL, MAPK9, ENSG00000126861, RPL7AP82, STAU2, LOC105370792, DOCK3, SMARCD1, GLRX3, TECPR2, PCBP1, SNORA12, RASSF1, ENSG00000274265, ARK2N,
ENSG00000234689, RN7SL446P, CCR2, ADPGK, AC025283.2, RPL37AP9, IP6K1, AC139887.1, URI1, AF111169.2, SAP30BP-AS1, KIF21A, RABGAP1L-DT, FPR1, AKR1D1, IPPK, CTTNBP2, TTPA, SPHK2, BHLHE40, OTOP2, HEXA, TXNDC11, ZNF490, AC009831.1,
SUN1, PDLIM1, AC074212.1, SNORA7A, LINC02236, AP005329.3, ENSG00000229036, RNF44, ENSG00000272250, FBXL4, ERLEC1, ENSG00000253695, SLC61A1, DLX1, ENSG00000234614, ENSG00000234688, HMSD, ENSG00000274381, IL17RC, CELSR1, CPXM1, ENSG00000214283, POP7, SUDS3, ABL2,
RNA5S11, GLT8D2, LINC02259, ACBD3, ENSG00000274915, NNMT, ENSG00000269019, RBM14-RBM4, NKD1, ENSG00000163156, B4GALT5, ENSG00000237193, FBN3, ELAVL2, NT5M, LINC02983, DPH6, ENSG00000244668, ENSG00000267121, SAXO3, RAB13, LMX1A, CLECL1P, UBQLN1, AC084346.1,
AC079447.1, LINC00620, SOX15, FLJ13224, ENSG00000223847, G2E3, AGPAT5, ENSG00000273299, STK10, ANGPTL4, SLC4A7, ENSG00000273812, DNM1P17, ALOX15, STEAP2-AS1, TMEM143, ARAP1, ENSG00000275294, NEU4, LINC02274, RFWD3, WIPF1, RAB35, DLX3, CSPG5,
JPH2, PSMD4, HPX, YES1, ENSG00000245910, KRR1, LPGAT1, KIFC2, AC092295.1, SMARCC2, LINC01852, ENSG00000233081, KNL1, U2SURP, EP300-AS1, CRYBG3, TMEM70, CTBS, OMA1, AC012150.1, LAMC1, ENSG00000248121, RAD50, LINC01007, PPIAP63,
SULT6B1, CYB5R5, LAMA3, AP001267.1, ENSG00000258325, CECR2, AC231533.1, ALDH8A1, YWHAB, ENSG00000259288, DNAH5-AS1, SELENOOLP, CALM3, ENSG00000216621, PADI1, IKZF3, DYM, AC025754.1, TIGD5, CRACR2A, AL162311.3, ENSG00000278200, METTL13, GPX4, PDCD10,
AMDHD2, MIR3926-2, SOCS3-DT, BTBD18, ECI2, DUS3L, PYGL, C5orf34, RUNDC3B, CXCL12, FRMD3, HS3ST3A1, NUDT8, ENSG00000272647, DYNLL2, HYCC1, ANKRD13D, CD209, LOC100419928, RGS9BP, MIR3199-2, ITGA1, ADIPOR1, MAT2A, PPP1CC,
RCAN2-DT, AL049597.2, S100PBP, GLRA1, RPL31P61, SLC25A37, LSM12, INHBB, DUSP7, GCC1, ENSG00000279487, LIPG, ENSG00000165121, UQCRB-AS1, RBM33, ZNF521, ENSG00000258989, BLACE, ANKRD7, PPP4C, ICAM5, LPGAT1-AS1, AC008686.1, THUMPD3-AS1, AC053503.5,
ENSG00000279199, AP005131.4, EYS, ENSG00000273537, LINC02159, PRTG, AC009950.1, SERTM2, SPAAR, TNRC6C, MT-RNR2, KCND2, ERVE-5, COG3, NOXO1, AC015853.2, BCL7C, ENSG00000260493, RNU6-466P, ENSG00000274798, PIP4K2B, DUSP4, SIRPA, ENSG00000216775, BCCIP,
ZNRF3, ARL2-SNX15, ENSG00000272921, CCNL2, RING1, YY1, AC012615.5, DEPDC1B, SNORA18, ENSG00000254456, JAKMIP2-AS1, ENSG00000272205, DSTN, SNORD115-38, TNFRSF14, ZNF485, MSH5-SAPCD1, SPON2, DGCR2, BSX, SYCE3, CABLES2, B3GALNT1, ENSG00000224680, PCDH10-DT,
FAM174A-DT, AP001267.2, MIS18A, RN7SKP92, HECTD1, USO1, ENSG00000249846, STXBP1, AC078846.1, ANK2, HOMER1, ENSG00000276972, ENSG00000252410, MBOAT2, UTRN, ZBTB9, PTPRE, ITGA9-AS1, GLOD4, AC005746.3, LINC02453, SCARNA16, TAGLN, ENSG00000203321, ENSG00000257878,
ZMYM4, CPS1, EARS2, AC084211.1, RPLP0P12, ENSG00000245694, ENSG00000247381, ENSG00000280243, TMEM140, ENSG00000255727, ENSG00000229068, AL161729.1, ENSG00000266304, NONO, NPSR1-AS1, IGDCC4, IGBP1, C15orf62, PHF5A, ENSG00000261575, RTCB, MAD2L2, ATP13A1, RNU4ATAC11P, AC108025.1,
TRAV30, DNAI3, SHH, L2HGDH, PI3, PTGES2, P2RX5, MOB4, HMGCS1, RNU5E-4P, KIFBP, CNIH1, PTPRJ, XKR5, VCP, PRR16, TRG-AS1, AC097534.1, CCDC93, S100A12, LINC02324, FOXF1, LYPLA1, MIR6079, GPN3,
ABCC10, ENSG00000262481, LINC02944, DOT1L, RNF152, CD44, MIR1915HG, TXK, AGO2, ENSG00000169093, PIH1D1, ENSG00000256030, ENSG00000258399, LDB1, MIR3120, SNORD58B, MIR1224, CDK8, NHS, NTAN1, LOXL2, ENSG00000259137, RPL13, LOC124902923, PHYH,
ENSG00000230866, LINC01607, PPP1R14B-AS1, GRIN3B, RNF121, BATF, SNAPC3, KCNK4, RN7SKP44, MAPKBP1, SNHG11, AC079305.1, AC011840.3, ZFPM2, FSTL4, MIR6876, USP21, YTHDC1, MRPL58, ENSG00000257135, TULP2, ZNF304, UNC80, DNAAF5, C2CD2,
RASSF5, SNRNP27, INVS, LINC02321, RPS27AP16, ATP11B, ZNF836, PDE4DIP, RPL30, SLC1A7, IL17C, LINC02985, PLAGL2, TMEFF1, SCIMP, AC010487.3, TMEM184C, CSRP1, ABCA5, ENSG00000259088, CFAP206, NOB1, ENSG00000279631, TCIRG1, AL359851.1,
LOC100130612, TMEM43, ENSG00000260774, UPP1, ENSG00000233806, SLC43A3, TRMT13, AC022007.1, JMJD7-PLA2G4B, AC106028.2, ENSG00000204121, ERCC1, RFX4, AC100791.1, CHCT1, PIWIL1, EEF1AKMT1, CNDP1, KIF1A, BAK1, MCRS1, ENSG00000283403, AC004231.3, CHST2, JAKMIP1,
IMPG1, CCDC106, CD8A, POU2AF3, NKG7, ABHD6, ZSCAN12, TTPAL, CD22, FBLN2, NBAS, ENSG00000181227, DAPK3, SERTAD1, ENSG00000258674, SH3GLB1, LOC105377155, RPL7P30, ENSG00000267385, TSEN34, ENSG00000243620, RBMS2, MTNR1A, LINC02256, MBD5,
HINT3, SNORA10, LRRC51, ENSG00000273167, GADL1, VEZF1, KDM2A, TMEM203, ING2-DT, RAD9A, ADAM22, ATG16L1, AC005786.2, LOC101927793, PTPRZ1, GGA1, EMC9, SRRM2-AS1, TPRG1, WWTR1-AS1, DZIP3, ANKRD9, NUAK1, ENSG00000280230, HOXC11,
RASD2, IL5, ENSG00000255663, ZNF813, MNMIP1, ENSG00000233058, MAL, BUD13-DT, RBMS3-AS3, CMAS, TRABD2B, PDK3, FRG1-DT, GSAP, AHNAK, POLDIP2, ENSG00000273908, ENSG00000197099, ENSG00000278592, C12orf76, ZNF746, KIAA0319L, ZNF654, DBNL, ENSG00000271849,
JAML, AC098614.1, RABGAP1L, ENSG00000213148, SLC40A1, ADCY4, ENSG00000255835, RBM47, TNRC18, ENSG00000228144, IGLV1-47, PHLDB2, DTNA, IFNWP19, SP7, ENSG00000260281, RNF138, MIR3651, ENSG00000241456, MIR27A, ENSG00000183432, ASB5, AC010980.1, AC013652.2, LOC100421259,
H3C8, WDR55, AL451137.2, SULF1, RPS7, KCTD21, ANO10, RFC3, PARP2, AC079790.1, ATP5MF, STX12, PI4KA, ENSG00000251298, MIR4519, NUBPL, HYLS1, LOC105374901, EFCC1, HDAC9, RAMP1, AC092468.1, ENSG00000228667, ART5, HNRNPA3,
TRIM59, RNPC3-DT, RPL18P10, KLHL9, ENSG00000244300, ENSG00000234265, PYCARD, SRA1, LOC390332, ZKSCAN1, ENSG00000231881, PACS1, PAM16, ARPIN, MAPK11, FIS1, SAMD13, TEAD1, ABCA10, GOLGA3, SLC6A9, ACKR3, DNAJC16, EFCAB14, AL512770.1,
SLC8A3, AC079760.1, LOC112268136, SYT4, MAGI3, PDGFA, ZNF418, ENSG00000267360, ENSG00000260081, ZBTB1, RNPEPL1, ENSG00000267858, BDH2, LOC101928796, LINC01392, PSMD7-DT, AC124944.1, CDHR3, HKDC1, HGH1, DPP9, KCTD14, PSPH, AUTS2, RN7SL819P,
MICA, EIF2A, FNBP1L, MIR3939, SDHAP1, RDM1P5, H3C11, AL139022.2, AC025031.4, C1QTNF6, SDSL, ALDOC, ELP2, RPAP1, EVC2, ENSG00000229289, ZNF702P, SMIM29, EFEMP2, RAI14, KCNQ2, ZNF507, ENSG00000229498, CENPS-CORT, ST20-MTHFS,
NLRX1, CNEP1R1, ENSG00000279576, LINC00656, DIDO1, AC093620.1, DEDD, ENSG00000258285, ADAMTS9, ENSG00000272931, SNORA51, SDF2L1, MVB12A, AC112721.2, MARCHF2, ENSG00000244490, SPTLC1, POLR1G, OOEP, PEX11B, RNA5SP37, CLIC4, FRMD4A, DGKE, ADRA2C,
BOD1, TSPAN19, PPP2R2A, TMED7, YIF1B, MLX, UBE2E2-DT, TMEM126B, RHEX, CEACAM7, MYO1F, MIR6124, ASB16-AS1, PABIR1, DOCK9, LRRC23, H3-3B, RYR3, ENSG00000227175, MAP2K4P1, ENSG00000279071, GMIP, BTN2A2, ALPK2, AC013762.1,
PIGT, KDM3B, TBCB, AC138512.1, LONRF3, LINC01460, AL160313.1, EPS15L1, AC064801.1, SCRT2, SDHAF4, JOSD1, PPP2R3C, TRIM13, STIMATE-MUSTN1, CDCA3, MTUS2, ENSG00000280440, AC004528.2, FCSK, PLBD1, EFCAB12, KRT20, G6PC3, ATP23,
HNRNPA1, AC093752.2, LOC105371956, FRMD6, PPP1R15A, PELP1, AC113189.1, TPRG1L, AC107884.2, SLCO2A1, LOC124904890, CMAHP, ENSG00000259827, REEP1, CWC27, HEXD, FN3KRP, AC015936.2, AL359764.1, ENSG00000258813, ENSG00000241721, FABP5, RPS11, ENSG00000156273, AC090527.3,
ENSG00000229167, PPP2R1A, LARP4, XDH, FLCN, LOC124900217, FER, MOCS3, IRF3, CMPK2, MRPL41, ENSG00000226055, AKT1S1, CNOT12, RPL27P4, ENSG00000280537, HEXB, VPS28, CEP44, ERMAP, NKX3-1, CEP68, DSTYK, TNFRSF4, ZNF891,
PAQR3, CNTFR, ROCK1P1, COQ7-DT, STEAP4, CENPQ, C9orf72, IL6ST-DT, ATG101, CHRM3, ENSG00000273674, SNX24, PAIP1, ENSG00000221571, RPSA, TMBIM4, AC007991.3, PEX11G, ENSG00000272657, STARD3, TMSB4XP4, RUNDC1, SNHG28, SIK3, EXOC3,
TNIK, PRELID3B, EHBP1L1, MYO9B, RAB4A, DDB1, AC005224.1, ENSG00000283010, ENSG00000252284, FOXG1, TSHZ1, ENSG00000233108, PSMA3, CFAP298, LARP4B, ZNF736, AL355001.2, CKAP2-DT, COG8, TNKS2-DT, MIR378D2HG, CEP95, AC011498.1, LINC01602, CFAP99,
ZNF98, LHX1-DT, METTL18, SLC43A1, LINC01562, ODF2L, POLL, APH1B, ZBTB48, HEY2, SLC39A14, NUP214, ENSG00000242262, DST, AP002433.1, PRKCH, C7orf57, ENSG00000248652, CEP57, SH3BP4, BIN2, LOC100506235, DACT1, AAK1, SNX10,
KIF14, RNU6-492P, SRPX2, ALOXE3, GDNF, PHKA2, WEE1, CAPN1-AS1, RNU2-69P, CD2AP, HSPB2-C11orf52, CHD9NB, EPHB6, AC022146.2, TLX3, NLK, LUC7L3, ERG, ENSG00000279602, FGF13, IFT25, SPATC1L, PLXDC2, XKR7, RPL37A-DT,
SPTBN2, ABCD2, SLC22A16, AC040170.1, LEFTY1, AL162258.2, BATF3, PGLYRP2, RPL21, OAZ2, RBM23, GINS3, NUDT1, RDH5, ENSG00000202344, ENSG00000237557, RPS2P3, ENSG00000226756, ZNF518B, ZNF366, APLF, AGRN, WAPL-DT, LSM5, LSMEM1,
HAVCR2, RNU6-7, C9, CDR2, ENSG00000229921, DEXI, SNORD70, SMIM14, TTF1, ZNRD2, SLC60A2P1, PLA2G12A, SMCO4, BDH1, ENSG00000226212, DAND5, MIF4GD, AF067845.5, ENSG00000260828, HECTD3, RNF125, CSTF3-DT, VAPB, SHF, ZBTB2,
LYNX1, LARGE1, HCN2, MFSD1, MTM1, ENSG00000277496, HOXB2, AC087280.2, YJU2, AZU1, ATP5F1B, IMPACT, AKIRIN2, HCN3, EPIC1, OSTC, HCAR2, ENSG00000196951, ZKSCAN2-DT, SNORA63C, PAQR9-AS1, AC008569.1, FGFR1OP2, LIPA, NIT1,
FAM163B, CMTM7, AP000757.2, CCRL2, YTHDC2, EIF2B1, HARBI1, CCDC92, SEPTIN7P3, AL662884.1, MEIS3, MRTFB, ADGRE2, GRN, RNU4-20P, LYPLAL1, TPTEP1, CCM2, UFL1, ENSG00000234477, MTUS1, B4GALT7, CLPX, CKB, XPO6,
LINC00857, PCDHGA8, SAXO6, IRX4, MIR1208, ENOX1, KMT5A, CD320, ENSG00000279243, SPAG17, AC004542.2, COL7A1, AL645608.7, MIR4716, CYB5R2, CELF4, TXNDC17, ENSG00000277986, SCAT2, TMEM272, C1GALT1, ITGBL1, CRLS1, MED26, STAB1,
STEAP1B-AS1, PDE7B-AS1, SSBP1, QSOX1, SPMAP2L, SNORD8, TMEM161B, CCNQ, RNU6-975P, POPDC3, RANBP9, ENSG00000260641, AC018904.2, DNPEP-AS1, UQCRC2, ENSG00000238045, PLD3, DPP10-AS1, PSMB9, AP003419.3, LOC101929269, SLC26A5, DHX15, LMBRD1, ZIC4,
ENSG00000233825, PLEKHJ1, AC100791.2, RNU6-520P, SF3B6, ENSG00000200084, FHIP1A, ENSG00000271253, ETV7, AC022148.2, POU2F3, SLC9A6, ENPP3, MIR6793, UTP18, CEND1, PKP4-AS1, LRCH3, ENSG00000272068, ROR2, SOCS2-AS1, RAB11FIP1, MATCAP2, ENSG00000235790, GSS,
CLSTN1, RCCD1, HIVEP2, PRKCE, SPOUT1, DOC2A, ACTN1, LINC01972, LINC02523, CSGALNACT2-DT, HCN1, BBLN, PKD1P5, USP3, TOLLIP-DT, PSMD14-DT, GRK2, H2BC18, LOC124900526, AKAP13, LRRIQ3, AC026358.1, OGDHL, CASC3, ATP5MF-PTCD1,
AC091212.1, NPTX2, ODF2, IL1RAPL2, S1PR3, COP1P1, ZNF619, RSBN1, RAET1G, ENSG00000258851, NELL2, WASHC2A, AL138885.2, SNAP25, CCDC83, C22orf46P, CCNB1, COL4A6, ENSG00000272677, MATN3, GPR17, ELMO3, EML6, LINC00682, NCK1,
AC023669.1, RTL6, AC051619.4, ZNF233, IGLV1-51, OGDH, KIF3B, AC004069.1, FBXL7, AC092687.2, CEP170, AC243965.2, USP46, BEND7, TSNARE1, ANKRD22, MEG3, PTPN7, LRRC20, ENSG00000251588, DPYSL3, AD000671.3, BOLA3, RELCH, SACK1A,
RAD52, LOC124900421, SMAD7, RB1-DT, ZNF780A, PPP1R8, AC243960.1, YWHAE, AC090826.2, OLFML2A, ENSG00000262703, SLC49A3, ATF4, CCDC157, AC128709.1, PSMG3, RPL7, CSNK2B, NDUFS8, ELAC1, TTTY14, LINC02798, ZFP1, PROX1-AS1, PLK4,
AL589923.1, ENSG00000264644, ENSG00000237436, SUPT6H, CCDC7, MAPK6, ZFP28, NRAD1, LINC02391, ADSL, PRICKLE4, KDELR1, ENSG00000231566, ENSG00000260338, PRPSAP2, ENSG00000225850, CDC42EP3, ZGPAT, TFAP2B, ENSG00000244479, SYTL2, ZNF557, ARL4A, COL18A1, FUS,
AC099681.2, BRI3BPP1, PHF7, GPN1, AC002480.2, HHATL, SERINC4, RNU6-181P, AC106791.2, BANP, SNORD45A, LINC01163, RPL21P50, POMK, ARX, PLAT, PRDM9, CRTC2, ENTREP3, TMA16, IDI1, HECTD2, AC140725.1, DKK1, ENSG00000279010,
RBAK, SNX33, TAF8, RNA5SP242, TNNT2, AC027088.1, FEZF1-AS1, KAZALD1, SMG8, FAM66B, AL033381.2, ENSG00000188185, ENSG00000249572, AP003064.2, TRBJ2-2, SEL1L2, HAS2-AS1, ZNF823, SLC38A4, ENSG00000248515, AL162231.2, ENSG00000283236, PFDN6, LINC00513, SV2C,
SLC7A6OS, PPP1R12C, ENSG00000267750, B3GLCT, GOLGA2P9, ENSG00000233170, SLC30A4, AC120024.1, ZNF93, HAUS6, BTN2A3P, ABCC5, SNORD15A, H2AZ1, TSEN2, BICD2, FOXJ3, PLEK, ENSG00000231549, CAMP, EIF3J, CD53, HMG20B, DCAF4, PRKN,
AL136141.1, PPAN-P2RY11, TENM4-AS1, EBF1, UBE2W, CYRIB, ENSG00000225642, VGF, HERC1, PREB, FAM110C, CD164, FENDRR, SNORA9, SPDYA, AP3S1, GET1, ERBIN, LINC02481, GRIK3, SMIM35, LINC02547, ETS2, OLMALINC, MEF2C,
TUBGCP3, SYT12, SDK2, ATXN2, FGF11, CHCHD7, FKBPL, CHSY1, VKORC1, NIF3L1, PDHX, AZIN1, SH2D3C, MANEA-DT, LINC01003, FERMT1, TBX21, TRIM24, SPATS1, APOO, C6orf89, ISL2, STBD1, RPS5P5, XRCC1,
WDR86, RASGEF1C, ENSG00000244265, CUX2, RELB, CDC45, MTMR12, RASSF3, RAB3IP, AC020934.2, LEMD1, VPS35L, LOC105372424, SEC24A, ENSG00000248587, ADAM20, TIMM8A, MIR6860, AC103740.2, TLL2, COPZ1, ENSG00000279663, ENSG00000260687, ENSG00000254198, LINC01750,
ZNF606-AS1, LGI3, KRT18P55, EFHD1, AC110769.2, RCE1, QTRT2, ENSG00000239881, FBLN7, SPPL2A, LGALS1, TLX1, MSTO1, LRRC3-DT, FBL, TMEM116, TEX26-AS2, ATP6V0E2, SVIL, PLEKHH3, BATF2, UBE3A, RPL27, NOSIP, MYBL1,
YBX3, TGM2, SLC25A10, ARK2C, THAP9-AS1, ENSG00000259132, PRR14L, HMGN1P33, PRSS35, HSD17B11, HSD11B1-AS1, AC116667.1, SNORD42B, SAMD14, PEDS1, ARSB, PSD3-AS1, PPP1R21, ZNF32, POLD2, LINC01494, SNRPD3, RAPGEF3, NTNG1, ZNF768,
PRC1, LINC02352, CCSAP, ID1, RAB15, LINC01303, ALKBH3-AS1, C2CD4C, ABLIM2, BLVRB, RNY3P11, RNU6-236P, CDH12, TRAPPC12, CA8, CSF1R, APP-DT, GTF2IP4, ENSG00000267422, AC025580.3, AC007637.1, TRCR1, HMGA2-AS1, LINC00838, ENSG00000255292,
RN7SL564P, ARHGEF19, KCTD12, AP1S1, CBX5, CIB2, MIR3925, OBSCN-AS1, DPY30, PYCR1, PUDP, BPHL, AL133346.1, CFAP52, CSK, CPVL, SMG5, LIN54, DEPP1, ENSG00000283151, DUSP28, HDAC7, LRP2BP, SUCLG1, ENSG00000258881,
RPS18P3, MIR3153, AP3S2, PEG10, LOC124900886, ENSG00000260352, LINC01287, ENSG00000260101, AC068790.6, LINC01191, ENSG00000261496, AL133467.2, SLC33A2, KAT8, ENSG00000257433, STKLD1, TSPYL4, CASP6, STK31, GATA6-AS1, MIR124-1HG, ANKRD13C, LAMTOR2, MOB3B, PIK3R4,
ZNF232, ENSG00000230091, FGF4, HSPA4L, MTCO3P12, YAP1, C5orf63, TMEM54, EIF3H, AC009087.1, BMS1P4, FBXO34, ARHGEF1, FKBP4, NMRAL2P, WDR82, MIR6819, ENSG00000251495, KDM1B, TRDMT1, IRX5, NCKIPSD, AF127936.1, ENSG00000227671, TMED9,
C8orf33, CCND2, AC123768.2, HOXB8, AC079834.2, LSM10, ZNF76, CHST10, CAMK2G, CHRNA3, AL449266.1, SESN2, BMPR1A, RASSF4, AC116609.2, OPA1, TPX2, ENSG00000233203, COQ4, NCOA6, ATF2, MCUR1, TSNAX, IGFBP7, ST6GALNAC4,
GSTCD, NDUFB4, TMCC1-DT, ETFDH, NFYC, Z99774.1, LAMA1, ENSG00000224864, INTS5, ATP11C, COPS8, GNB1-DT, NR2F1, SLC66A1, TUBB8, TWF2, TMUB1, TRGJP1, LOC100287290, METTL3, ANKH, CAMKK1, REN, CCHCR1, C5orf15,
TIGD1, ENSG00000236153, MTND3P2, PCDHGA7, AC007029.1, MAN1B1-DT, GRPEL2, PTPRU, RNF139-DT, GNAO1, C1orf74, GALNT7, ENSG00000278822, TNFAIP2, AC010336.3, MIR520C, NOLC1, MROH2A, CDC42SE1, OR8B6P, BARD1, KAT2A, ENSG00000279748, CYP24A1, PRR15,
MINCR, NOP9, GCLM, MMP10, CNN2, CCNA1, STON1-GTF2A1L, ASAP3, RWDD3-DT, LYPLAL1-DT, CNTROB, ANTXR1, ME3, RBCK1, LOC646012, ESYT3, EMILIN1, INHBE, LRRC57, NUP58, ENSG00000265982, ENSG00000242255, ZNF248, CLIP2, ENSG00000239828,
ZWINT, ENSG00000252574, ZNF79, ATMIN, SGTB, ENSG00000265735, CFLAR, RPL23AP21, CABYR, B3GNT5, CDK5R2, BTBD8, DUSP23, PARGP1, PTP4A3, IFI27L1, MIR375, OCSTAMP, PLOD2, CDK5, CSGALNACT2, ENSG00000230155, DVL2, ZNF688, S100A16,
SMIM10L2B, ENSG00000270533, ENSG00000273961, RPL35, ADSS1, INPP5J, AC132938.1, ENSG00000119812, PSMB3, ENSG00000231612, KCNA7, MARS2, GEMIN6, BEST3, LINC02774, GSTK1, MED14, L34079.3, AC112484.1, BAX, MIR3178, ACADSB, FRG1FP, MRPL21, SNORD13,
RAB6A, MCF2L, ENSG00000277324, GLIPR1, TMEM64, TBC1D10A, CLPP, SLC35E4, SNORD5, RAB27B, TARS2, TCTA, FRMD3-AS1, DRD3, RPRD1B, ZNF252P, MYL6B, PPA1, ENSG00000278778, SLC26A4, CACNA1G, INKA2-AS1, AC079349.1, TRMT5, AC015795.1,
H1-9P, DCLK3, ABO, SDC2, SEC61B, ZNF200, TIMM29, ENSG00000267287, DDX11L2, MS4A3, ENSG00000260584, AC003035.2, ENSG00000269139, PEX12, INSIG2, R3HCC1, GHR, CASC2, TRIM26, MIR6871, PDCD6, RPL36, ENSG00000238063, TEX12, COA6,
EDIL3, GSTP1, TXNRD2, ENTPD8, ZNF506, CDR2-DT, ENSG00000260087, PNPLA3, LHX1, LPCAT2, RN7SL241P, NSL1, LUC7L, NTRK2, HACD1, HADHB, ENSG00000250914, ADAM17, ENSG00000225336, ERVK3-1, RTN3, GRAMD2B, SNORA40, AP003555.1, RUNX2,
ENSG00000249774, LGALS3BP, PHLPP2, SNORD4A, ZNF260, ANKRD60, LINC02716, PPIC, SPTY2D1, TMEM37, ACP3, ALYREF, UBE2G2, RBM45, SAMD10, SLC4A1AP, SRRM3, ENSG00000283627, PPP1R3C, GTF2A1, SDHA, PSMA1, COX7A2L, MIR4435-2, KCNK15,
AL162511.1, PTPN23-DT, ANKRD18B, ENSG00000267409, PIK3CD-AS1, HMX2, HJV, ENSG00000257129, RPS19, STAMBPL1, KRTDAP, LETM1, NLGN2, ENSG00000254687, MSRB2, AL133396.2, NOL7, ENSG00000282988, RMI1, PDPR, ENSG00000253395, ZCCHC24, PRKG2-AS1, PDE6B, RPL23AP7,
MMD2, ENSG00000212127, COA3, AC121757.1, MAFK, ENSG00000225727, RPS9P4, GMNN, NPTN, HLA-DQB1, LINC01260, BRINP3, PLXND1, ACAD10, B4GALNT4, CCR6, LOC105376944, IL6R-AS1, ZNF658, ENSG00000267322, ENSG00000249049, ENSG00000273541, CCNB1IP1, AL137078.2, ENSG00000244619,
TTC34, KRABD2, FAM222A, SDK1, AL627171.1, ZNF841, TRIB1, PIK3R5, ZCCHC4, PGP, CD37, TRIM27, C11orf71, SOD2, ABCD4, PGM3, CDCA5, IGLV7-43, ENSG00000269242, AL359397.1, LINC00364, SRP72P2, SPCS2, NDUFV2-AS1, ANKFY1,
POLR2C, DNAJB6, TRIM11-AS1, CAMKMT, CBFA2T3, ENSG00000249673, RN7SL672P, ENSG00000259269, ENSG00000239899, ENSG00000270775, ENSG00000259164, CSRNP2, ENSG00000254518, ZNHIT6, SRPK1, NOTCH3, ENO1-AS1, LINC01637, STIP1, MIR200B, CT75, ASCC2, MYO10, APP, ALKBH2,
RFX8, ENSG00000270549, AKR7A2, HSPA2-AS1, ENSG00000226644, KIFC3, ZNF430, CCDC34, AC145124.1, DDX39A, ST3GAL1, RCC1L, ATXN7, AL160408.4, LAYN, SLC43A2, SYT10, RNA5SP60, ENSG00000213204, IDH3B, DEFB121, DDHD1-DT, LINC02817, HAR1B, RAB33A,
AC006960.3, BAIAP2, GRIA2, ENSG00000270808, AF064860.1, HNRNPM, CEP350, SFSWAP, RGMB-AS1, NOD1, PRR5-ARHGAP8, MGAT4D, CRNKL1, MIR212, SNX25P1, ABTB1, TRAV38-2DV8, ANKRD11, SCO1, R3HDM2, CWF19L2, RNVU1-14, SERPING1, AMD1, TRAV8-6,
ENSG00000280571, AC009086.2, ENSG00000280262, ENSG00000218180, AL163953.1, SGO1, ANXA2R-AS1, ENSG00000254552, UTP14A, SEC23IP, FANK1-AS1, TNS3, CMKLR2, MIR5189, FAM174B, CCR5AS, TRIM45, OARD1, PEX16, ASPSCR1, JAKMIP1-DT, ADAM19, CSPP1, UBN2, EMX1,
WTAP, MAP3K20, CLDN16, RPL7L1, BRCA2, SCAANT1, MIR3666, ENSG00000230124, FUBP3, ENSG00000137843, TTC29, ITGAE, RPL18, LOC105373220, STAG3L4, USP15, DUSP1, ZNF562, ENSG00000234279, ENSG00000269476, DECR1, NFKBID, ENSG00000227799, ZNF136, ZNF33A,
BSNDP4, KCNG3, LOC124900554, ENSG00000253535, SLC10A3, ALDH18A1, CST7, AL078581.3, SHC4, HIGD1A, PSME2, EFNB3, LOC101928008, AL357140.2, ENSG00000253618, RRP12, NCKAP1L, CCR3, CUX1, MRPL18, SLC26A6, NR4A3, RBM39, ENSG00000259238, CHMP1A,
ENSG00000234233, SLC6A2, RHOC, GLP2R, CACFD1, LINC01291, LYZ, HPS5, CNR2, BAD, ENSG00000228848, CREB5, ACSM3, PDE1A, TTL, AC245014.3, ARPIN-AP3S2, SETD1B, ENSG00000279066, LOC124906892, MOB1A, GBA1, IRF1, DCLK2, PGF,
LINC01600, PNRC2, GOLGA8B, SMC1A, EIF4E1B, AL356441.1, ENSG00000234648, NPL, GABARAPL2, FIGNL1, ENSG00000246263, PIK3R2, RBM6, NT5C3A, NDUFB6, TSPAN10, ATG4C, TBC1D31, ENSG00000270982, AC005703.1, HMBS, CES3, DPY19L4, AC062004.1, NDUFV3,
KRTAP3-4P, CCDC92B, RAB4A-AS1, MTND4LP32, AL132712.1, SLC38A4-AS1, ENSG00000282381, C14orf119, FAM88B, ENSG00000270344, FADS3, CAMSAP1, ENSG00000253320, TRAV6, LINC00454, RAPGEF2, MPEG1, ITM2B, GATB, MIR191, PCCA, POLE4, GPC5, ENSG00000279212, SNORA21B,
ENSG00000152926, ASRGL1, AIDA, AP001970.1, ENSG00000183148, KIF23-AS1, LINC01356, EBAG9P1, ENSG00000253882, ADGRD1, AC027796.1, HMGN3-AS1, MSMO1, LINC02454, UBXN2B, HMGB3P22, SMPD2, ENSG00000242735, FSCN2, ENSG00000255145, AL353150.1, SGSH, PIBF1, ACSS3, SH3BGRL,
BST2, DDIT4, TCP11L1, RCN2, PCED1A, SLC9A4, SEMA4A, ENSG00000224727, LINC02777, AC007036.3, MEIG1, PAOX, EPB41L5, VWA8, CD99L2, SART1, MIR150, ENSG00000249249, MRPS14, LMO4, AP001453.2, ENSG00000278901, GNA12, GOLPH3L, SLC2A4

Factor: BRD9 (bromodomain containing 9)
